GO term: chondrocyte development
Species: Rattus norvegicus
Database: Gene Ontology annotations
Description: The process whose specific outcome is the progression of a chondrocyte over time, from its commitment to its mature state. Chondrocyte development does not include the steps involved in committing a chondroblast to a chondrocyte fate.
Identifier: GO:0002063
Parent terms: is a cell development; part of chondrocyte differentiation
Child terms with annotated genes: chondrocyte hypertrophy (8); chondrocyte development involved in endochondral bone morphogenesis (11); chondrocyte morphogenesis (1)
Aspect: biological process
Evidence codes: IEA electronic annotation; ISO sequence orthology; ISS sequence or structural similarity

Genes annotated directly (4):
- Sulf1 (sulfatase 1): involved in, ISS; ISO
- Sulf2 (sulfatase 2): involved in, IEA; ISO
- Bmpr2 (bone morphogenetic protein receptor type 2): involved in, ISO
- Rarg (retinoic acid receptor, gamma): involved in, ISO

Genes annotated directly: acts upstream of or within, ISO (17):
Chsy1 Ecm1 Bpnt2 Shox2 Chst11 Col11a1 Comp Sfrp2 Eif2ak3 Acan Smpd3 Runx2 Galnt3 Fgf18 Sox9 Msx2 Mia3

Further genes annotated to more specific terms (11):
Col27a1, Cst5, Ctdspl2, Ext1, Gusb, Matn1, Mex3c, Poc1a, Serpinh1, Tgfbr2, Tsku
